Disease: alpha-mannosidosis
Species: Xenopus tropicalis
Database: Alliance of Genome Resources disease annotations
Description: A lysosomal storage disease that has material basis in deficiency of the alpha-D-manosidase enzyme resulting in the impairment of cell function from a build up of complex sugars derived from glycoproteins in the lysosome.
Identifier: DOID:3413
Synonyms: alpha-D-mannosidosis; alpha mannosidase B deficiency; alpha-mannosidase deficiencies; alpha-mannosidase deficiency; alpha-Mannosidoses; alpha-mannosidosis, type I
Parent terms: is a Mannosidase Deficiency Diseases
Evidence codes: IEA electronic annotation

Associated genes (1):
- man2b1 (mannosidase, alpha, class 2B, member 1): implicated via orthology, IEA based on MAN2B1 (Hsa), Man2b1 (Mmu)
